mitochondrial complex IV deficiency nuclear type 20
Danio rerio, Alliance of Genome Resources disease annotations

A COX deficiency, benign infantile mitochondrial myopathy that has material basis in homozygous mutation in the COX5A gene on chromosome 15q24.2.

Identifier: DOID:0070505
Synonyms: COX5A-RELATED CONDITION; MC4DN20
Parent terms: is a autosomal recessive disease; is a COX deficiency, benign infantile mitochondrial myopathy
Evidence codes: IEA electronic annotation

Associated genes (2):
- cox5ab (cytochrome c oxidase subunit 5Ab): implicated via orthology, IEA based on COX5A (Hsa)
- cox5aa (cytochrome c oxidase subunit 5Aa): implicated via orthology, IEA based on COX5A (Hsa)
